Organism: Danio rerio
Source: Alliance of Genome Resources disease annotations
Evidence codes: IEA electronic annotation

Associated genes (1):
- atp5po (ATP synthase peripheral stalk subunit OSCP): implicated via orthology, IEA based on ATP5PO (Hsa)

Disease: mitochondrial complex V (ATP synthase) deficiency nuclear type 7
A mitochondrial complex V (ATP synthase) deficiency that has material basis in homozygous or compound heterozygous mutation in the ATP5PO gene on chromosome 21q22.11.
Identifier: DOID:0070464
Synonyms: ATP5PO-RELATED CONDITION; MC5DN7
Parent terms: is a autosomal recessive disease; is a mitochondrial complex V (ATP synthase) deficiency
